isolated microphthalmia 7
Mus musculus, Alliance of Genome Resources disease annotations

An isolated microphthalmia characterized by unilateral microphthalmia that has material basis in caused by mutation in the GDF3 gene on chromosome 12p13.

Identifier: DOID:0060838
Synonyms: MCOP7
Parent terms: is a autosomal dominant disease; is a isolated microphthalmia
Evidence codes: IEA electronic annotation

Associated genes (1):
- Gdf3 (growth differentiation factor 3): implicated via orthology, IEA based on GDF3 (Hsa)
